# Niclosamide

Organism: Homo sapiens
Source: Harmonizome dataset CTD Gene-Chemical Interactions
Set type: chemical
Association: gene-chemical associations by manual literature curation
Measurement: association by literature curation

Genes (34):
- AIFM1 (apoptosis inducing factor mitochondria associated 1)
- AKT1 (AKT serine/threonine kinase 1)
- ALDH1A1 (aldehyde dehydrogenase 1 family member A1)
- AXIN2 (axin 2)
- BCL2 (BCL2 apoptosis regulator)
- BCL2L2 (BCL2 like 2)
- BIRC5 (baculoviral IAP repeat containing 5)
- CASP3 (caspase 3)
- CCND1 (cyclin D1)
- CTNNB1 (catenin beta 1)
- CTNNBIP1 (catenin beta interacting protein 1)
- CYP1A1 (cytochrome P450 family 1 subfamily A member 1)
- CYP1A2 (cytochrome P450 family 1 subfamily A member 2)
- CYP2C9 (cytochrome P450 family 2 subfamily C member 9)
- CYP2D6 (cytochrome P450 family 2 subfamily D member 6 (gene/pseudogene))
- CYP3A4 (cytochrome P450 family 3 subfamily A member 4)
- DVL2 (dishevelled segment polarity protein 2)
- EIF4E (eukaryotic translation initiation factor 4E)
- EIF4EBP1 (eukaryotic translation initiation factor 4E binding protein 1)
- FZD1 (frizzled class receptor 1)
- HES1 (hes family bHLH transcription factor 1)
- LRP6 (LDL receptor related protein 6)
- MCL1 (MCL1 apoptosis regulator, BCL2 family member)
- MTOR (mechanistic target of rapamycin kinase)
- MYC (MYC proto-oncogene, bHLH transcription factor)
- NFKBIA (NFKB inhibitor alpha)
- NOTCH1 (notch receptor 1)
- POU5F1 (POU class 5 homeobox 1)
- RELA (RELA proto-oncogene, NF-kB subunit)
- S100A4 (S100 calcium binding protein A4)
- STAT3 (signal transducer and activator of transcription 3)
- TNF (tumor necrosis factor)
- WNT3A (Wnt family member 3A)
- XIAP (X-linked inhibitor of apoptosis)

Link: http://ctdbase.org/detail.go?type=chem&acc=D009534
